microRNA set: sarcoidosis deregulated
Species: Homo sapiens
Database: miEAA, Published Diseases mature

microRNAs (330):
hsa-miR-23a-5p, hsa-miR-631, hsa-miR-124-5p, hsa-miR-1276, hsa-miR-539-5p, hsa-miR-892a, hsa-miR-525-5p, hsa-miR-514a-3p, hsa-miR-556-3p, hsa-let-7d-3p, hsa-miR-634, hsa-miR-503-5p, hsa-miR-30a-5p, hsa-miR-187-5p, hsa-miR-222-3p, hsa-miR-103a-3p, hsa-miR-93-5p, hsa-miR-508-3p, hsa-miR-1295a, hsa-miR-517b-3p, hsa-miR-30e-5p, hsa-miR-1262, hsa-miR-302f, hsa-miR-1286, hsa-miR-630,
hsa-miR-548j-5p, hsa-miR-15b-5p, hsa-miR-338-3p, hsa-let-7e-5p, hsa-miR-154-3p, hsa-miR-95-3p, hsa-miR-519b-3p, hsa-miR-1203, hsa-miR-302b-5p, hsa-miR-367-5p, hsa-miR-96-5p, hsa-miR-1267, hsa-miR-154-5p, hsa-let-7a-5p, hsa-miR-106a-5p, hsa-miR-517a-3p, hsa-miR-16-5p, hsa-miR-206, hsa-miR-29a-3p, hsa-miR-650, hsa-miR-26a-1-3p, hsa-miR-101-3p, hsa-miR-17-3p, hsa-miR-604, hsa-miR-1228-3p,
hsa-miR-526b-3p, hsa-miR-484, hsa-miR-521, hsa-miR-199b-3p, hsa-miR-106b-5p, hsa-miR-26b-5p, hsa-miR-32-5p, hsa-miR-483-3p, hsa-miR-584-5p, hsa-miR-155-5p, hsa-miR-182-5p, hsa-miR-199a-5p, hsa-miR-562, hsa-miR-320a-3p, hsa-miR-15a-3p, hsa-miR-16-2-3p, hsa-miR-27a-5p, hsa-miR-518c-3p, hsa-miR-934, hsa-miR-320c, hsa-miR-1914-3p, hsa-miR-523-5p, hsa-miR-1179, hsa-let-7g-5p, hsa-miR-331-5p,
hsa-miR-944, hsa-miR-654-5p, hsa-miR-135b-5p, hsa-miR-380-5p, hsa-miR-92b-3p, hsa-miR-335-3p, hsa-miR-302c-3p, hsa-miR-337-3p, hsa-miR-15a-5p, hsa-miR-1291, hsa-miR-1228-5p, hsa-miR-575, hsa-miR-138-1-3p, hsa-miR-646, hsa-miR-20a-5p, hsa-miR-302d-3p, hsa-miR-105-3p, hsa-miR-488-5p, hsa-miR-372-3p, hsa-miR-211-5p, hsa-miR-505-3p, hsa-miR-29b-3p, hsa-miR-515-5p, hsa-miR-376a-5p, hsa-miR-559,
hsa-miR-298, hsa-miR-320d, hsa-miR-196a-3p, hsa-miR-548i, hsa-miR-199a-3p, hsa-miR-664a-3p, hsa-miR-1912-3p, hsa-miR-656-3p, hsa-miR-29a-5p, hsa-miR-660-5p, hsa-miR-548c-5p, hsa-miR-29c-3p, hsa-miR-887-3p, hsa-miR-454-3p, hsa-miR-331-3p, hsa-miR-612, hsa-miR-140-5p, hsa-miR-548c-3p, hsa-miR-509-3p, hsa-miR-1279, hsa-miR-505-5p, hsa-miR-518f-3p, hsa-miR-301a-3p, hsa-miR-217-5p, hsa-miR-548l,
hsa-miR-409-5p, hsa-miR-204-5p, hsa-miR-208a-3p, hsa-miR-27a-3p, hsa-miR-27b-3p, hsa-miR-374b-3p, hsa-miR-29c-5p, hsa-miR-25-3p, hsa-miR-125b-1-3p, hsa-miR-18a-5p, hsa-miR-1246, hsa-miR-520e-3p, hsa-miR-610, hsa-miR-377-5p, hsa-miR-1290, hsa-miR-96-3p, hsa-miR-548b-3p, hsa-miR-922, hsa-miR-637, hsa-miR-563, hsa-miR-542-5p, hsa-let-7d-5p, hsa-miR-548d-5p, hsa-miR-130b-5p, hsa-miR-139-3p,
hsa-let-7g-3p, hsa-miR-135a-5p, hsa-let-7i-3p, hsa-miR-1271-5p, hsa-miR-924, hsa-miR-135a-3p, hsa-miR-449b-5p, hsa-miR-107, hsa-miR-24-2-5p, hsa-miR-1264, hsa-miR-140-3p, hsa-miR-10b-5p, hsa-miR-548k, hsa-miR-507, hsa-miR-432-5p, hsa-miR-192-3p, hsa-miR-9-3p, hsa-miR-26a-5p, hsa-miR-569, hsa-miR-590-5p, hsa-miR-532-5p, hsa-miR-126-3p, hsa-miR-133a-3p, hsa-miR-21-5p, hsa-miR-555,
hsa-miR-210-3p, hsa-miR-28-5p, hsa-miR-1202, hsa-miR-517c-3p, hsa-miR-132-5p, hsa-miR-516b-3p, hsa-miR-620, hsa-miR-649, hsa-miR-517-5p, hsa-miR-144-5p, hsa-miR-129-1-3p, hsa-miR-1225-3p, hsa-miR-17-5p, hsa-miR-302b-3p, hsa-miR-221-3p, hsa-miR-588, hsa-miR-1272, hsa-miR-125b-5p, hsa-miR-1260a, hsa-miR-223-3p, hsa-miR-455-3p, hsa-miR-486-3p, hsa-miR-100-5p, hsa-miR-22-3p, hsa-miR-632,
hsa-miR-188-3p, hsa-miR-93-3p, hsa-miR-519e-5p, hsa-miR-501-5p, hsa-miR-576-3p, hsa-miR-324-3p, hsa-miR-628-3p, hsa-miR-940, hsa-miR-223-5p, hsa-miR-409-3p, hsa-miR-200c-5p, hsa-miR-192-5p, hsa-miR-1257, hsa-miR-885-5p, hsa-miR-1468-5p, hsa-miR-1244, hsa-miR-1226-5p, hsa-miR-187-3p, hsa-miR-519e-3p, hsa-miR-532-3p, hsa-miR-29b-1-5p, hsa-miR-544a, hsa-miR-1269a, hsa-miR-374a-5p, hsa-miR-30c-5p,
hsa-miR-339-5p, hsa-miR-20b-5p, hsa-miR-183-5p, hsa-miR-1184, hsa-miR-557, hsa-miR-1183, hsa-miR-553, hsa-miR-541-3p, hsa-miR-342-3p, hsa-miR-424-5p, hsa-miR-148a-5p, hsa-miR-519a-3p, hsa-miR-548b-5p, hsa-miR-1197, hsa-miR-136-5p, hsa-miR-371a-3p, hsa-miR-148b-3p, hsa-miR-520f-3p, hsa-miR-452-3p, hsa-miR-593-3p, hsa-miR-615-5p, hsa-miR-1268a, hsa-miR-1185-5p, hsa-miR-18b-5p, hsa-miR-363-3p,
hsa-miR-369-3p, hsa-miR-1908-5p, hsa-miR-144-3p, hsa-miR-502-5p, hsa-miR-195-5p, hsa-miR-330-5p, hsa-let-7e-3p, hsa-miR-369-5p, hsa-miR-541-5p, hsa-miR-548a-5p, hsa-miR-152-3p, hsa-miR-186-5p, hsa-miR-27b-5p, hsa-miR-657, hsa-miR-605-5p, hsa-miR-1289, hsa-miR-146b-5p, hsa-miR-32-3p, hsa-miR-935, hsa-miR-132-3p, hsa-miR-31-5p, hsa-miR-149-3p, hsa-miR-1301-3p, hsa-miR-18a-3p, hsa-miR-143-5p,
hsa-miR-320b, hsa-miR-1915-5p, hsa-let-7i-5p, hsa-miR-302e, hsa-miR-98-5p, hsa-miR-509-3-5p, hsa-miR-196b-5p, hsa-miR-197-3p, hsa-miR-595, hsa-miR-9-5p, hsa-miR-194-5p, hsa-miR-126-5p, hsa-miR-148a-3p, hsa-miR-373-3p, hsa-miR-219a-5p, hsa-miR-200a-5p, hsa-miR-151a-3p, hsa-miR-129-5p, hsa-miR-340-3p, hsa-miR-302c-5p, hsa-miR-302a-3p, hsa-miR-1911-3p, hsa-miR-374b-5p, hsa-let-7f-5p, hsa-miR-181a-5p,
hsa-miR-26a-2-3p, hsa-miR-744-5p, hsa-miR-520d-5p, hsa-miR-181a-3p, hsa-miR-576-5p, hsa-miR-33b-3p, hsa-miR-328-3p, hsa-miR-617, hsa-miR-658, hsa-miR-24-3p, hsa-miR-615-3p, hsa-miR-548m, hsa-miR-378a-5p, hsa-miR-520c-3p, hsa-let-7b-3p, hsa-miR-342-5p, hsa-miR-486-5p, hsa-miR-664a-5p, hsa-miR-151a-5p, hsa-miR-1258, hsa-miR-33a-5p, hsa-miR-145-5p, hsa-miR-624-5p, hsa-miR-618, hsa-miR-616-3p,
hsa-miR-130a-3p, hsa-miR-143-3p, hsa-miR-30d-5p, hsa-miR-499a-5p, hsa-miR-548n
